Relations of Homo sapiens SLC12A8 in MSigDB transcription factor motif sets, through Pathway Commons

SLC12A8 has its expression controlled by AR; CDC5L; FOXO4; HAND1; LEF1; MEF2A; NR3C1; PGR; POU6F1; REPIN1; SRY; TFAP4.